# hyperandrogenism

Organism: Xenopus tropicalis
Source: Alliance of Genome Resources disease annotations
Evidence codes: IEA electronic annotation

A condition caused by the excessive secretion of ANDROGENS from the ADRENAL CORTEX; the OVARIES; or the TESTES. The clinical significance in males is negligible. In women, the common manifestations are HIRSUTISM and VIRILISM as seen in patients with POLYCYSTIC OVARY SYNDROME and ADRENOCORTICAL HYPERFUNCTION.

Associated genes (3):
- pparg (peroxisome proliferator activated receptor gamma): marker via orthology, IEA based on Pparg (Rno)
- il6st (interleukin 6 cytokine family signal transducer): implicated via orthology, IEA based on IL6ST (Hsa)
- pomc (proopiomelanocortin): implicated via orthology, IEA based on pomca (Dre)

Further genes annotated to more specific terms (3):
- wnt4 (Wnt family member 4)
- h6pd (hexose-6-phosphate dehydrogenase (glucose 1-dehydrogenase))
- hsd11b1 (hydroxysteroid (11-beta) dehydrogenase 1)

Identifier: DOID:11613
Synonyms: hyperandrogenization syndrome
Parent terms: is a disorder of sexual development; is a Adrenogenital Syndrome; is a 46, XX Disorders of Sex Development
Child terms with annotated genes: cortisone reductase deficiency (2); Mullerian aplasia and hyperandrogenism (1)
